Gene set: PMC3470785-NIHMS377161-supplement-3.pdf-455-MAFF MAFF
Species: Homo sapiens
Database: Enrichr library Rummagene transcription factors
Study: PMC3470785
Set type: gene sets mined from supplementary tables of open-access papers
Resource: https://rummagene.com/

Genes (39):
TMED10, MYNN, HMGB3, MFAP2, CD44, DCAF12, NME4, KDELR1, CA3, DDX27, SEC61A2, GLMP, PEG3, TWF2, ZNF536, LTB, ARHGEF19, FBN1, ATP5PO, MAP3K7, RRM1, PTP4A3, GEMIN6, MLLT11, OTUB2,
ABCB4, GPC2, SLC67A1, FES, STOM, PIM2, CSTF2T, LENG8, FUBP1, BANP, EIF4ENIF1, TLE4, SERPINB9, PLOD3
